Organism: Mus musculus
Source: miEAA, miRTarBase mature

microRNAs (6):
mmu-miR-141-3p, mmu-miR-200a-3p, mmu-miR-344d-3p, mmu-miR-344e-3p, mmu-miR-3470b, mmu-miR-410-3p

microRNA set: Smurf2
